immunodeficiency 122
Danio rerio, Alliance of Genome Resources disease annotations

A T cell, B cell, and NK cell deficiency that is characterized by early-infantile onset of recurrent viral and bacterial infections of the respiratory tract and skin and that has material basis in homozygous mutation in the POLD3 gene on chromosome 11q13.

Identifier: DOID:0061088
Synonyms: IMD122; POLD3-RELATED DISORDER
Parent terms: is a autosomal recessive disease; is a T cell, B cell, and NK cell deficiency
Evidence codes: IEA electronic annotation

Associated genes (1):
- pold3 (polymerase (DNA-directed), delta 3, accessory subunit): implicated via orthology, IEA based on POLD3 (Hsa)
